# KARPAS1718

Organism: Homo sapiens
Source: Harmonizome dataset DepMap CRISPR Gene Dependency
Set type: cell line
Association: gene-cell line associations by sensitivity of cell line to gene knockdown
Measurement: relative cell proliferation

Splenic Marginal Zone Lymphoma cell line (Cancer Dependency Map)

Genes (619):
PIK3AP1, PRKCB, BTK, BACH2, BLNK, LRPAP1, CARD11, USF3, PLCG2, HAVCR1, AXIN2, CD79A, TCF4, MYDGF, KLHL6, MGAM, REL, USP48, RLF, CNKSR1, CHODL, CTSS, MTHFD2, PTEN, SLC7A11,
ZNF384, CANX, GNE, CD79B, LDLRAP1, HOXA13, BMP2K, SYK, FNIP1, ID3, PYCR2, SYT5, NCK1, VAV1, BCOR, TEDDM1, CD74, SIK3, OBI1, MEX3C, ETS1, PIK3R1, ARHGAP17, TRPV4, BCL10,
PYCR3, NACC2, TRIM33, IRF2, PPP3CA, TSPYL1, MAGT1, CALML3, NOX5, CATIP, ZNF787, BCL11A, ATG16L2, PPP3R1, SPIB, CTNNBIP1, PRDX6, NANS, BCL2, SLC38A10, SLC25A31, SLC17A5, SMIM14, PAX5, ADM5,
KCTD16, ZNF660, GNG7, MBD2, ALDH18A1, ZC3H12A, GCLM, CLDN16, UGGT1, TMEM223, SPMIP8, WDR20, FOXO1, PAPOLA, ACKR1, PLBD2, MSL3, TDRD5, FOXD4L5, CCDC167, PF4V1, ZNF268, RHOH, SLC31A2, NLRP13,
RFPL2, RUNX1, TERF2IP, TMEM184B, GSS, SLC35A1, COMMD1, CAPN13, TACC2, FAM204A, OTP, RNASEH2B, CEP120, POU2AF1, CLIC6, RNF186, EBF1, GJB6, CMAS, PIK3CD, GCLC, DES, FOLR1, CDK13, C6orf118,
PHLPP1, ALG9, SKIC3, NFKB1, LRP8, MORF4L1, NPNT, ZNF470, ST3GAL1, DERL1, E2F2, FERD3L, PDZD8, VAMP2, PRRC2C, CELF4, GALK2, TENT5B, UBALD2, NUP37, GPR157, ADNP, KRT81, IFT140, VSTM4,
ZNF442, RASGRP3, SYCE1L, RINL, CD19, CLDN4, STT3B, ATRX, AIFM2, KCNF1, OR4K15, RNF149, DIS3L, FBLN1, ZFAT, RASGRP1, ZMYM3, SBK2, KDM2B, SDR39U1, NCOA3, NMUR1, SUPT7L, IKBKB, SLC9A9,
LPAR3, SKIC2, NCBP3, SHISA5, C19orf18, GLI4, NGLY1, AMBP, DNAJC25, B4GALNT4, AGPAT1, FRA10AC1, TOMM6, SPEN, PPP1R14D, E2F4, GNG5, PRSS33, HDAC1, AQP1, MEF2D, EVA1C, FREM2, TOMM5, CSK,
YIPF7, PLIN5, TMEM201, CBLC, DDI2, NOS1, FDFT1, PSMD5, PITPNM3, PRR22, TSKS, RHOXF1, IPMK, UBE2B, LHX6, IKBKG, COLEC11, RUNX3, BEST2, SPATA46, EEF1D, TAF15, IRF4, PQBP1, VDAC2,
VWF, CSPG4, ALDH2, CCDC60, GJB4, OR52E4, APBA1, FH, OR4A16, ARID5B, MMP28, SLC12A2, INO80E, SSR1, LCE3D, DYRK1A, SHMT2, DOT1L, ZNF319, SP110, SIAH3, IKZF1, CAPZA1, CCDC40, IWS1,
AAAS, NUDT2, LTBP3, CYB561, SULT2B1, FBXO6, GLS, HDIP1, BAHD1, RGS6, CCDC68, OR10A3, CCDC25, IZUMO1, GOLGA5, MEIS3, CEP350, ZWILCH, NMNAT3, ELOA, CXCL17, ZNF592, GANAB, AUP1, DSP,
PAGE1, TPRA1, PELI3, DPP8, P2RY2, TMEM127, C14orf93, ACACB, NUP188, TCL1B, STK11, OR2B11, CITED2, UMOD, PCDHB4, POU2F2, ECHDC3, OR6C75, CRYGA, EPC1, CHST12, MYB, NAGPA, DEGS2, PHLDA3,
ANKS6, BPIFB1, ZNF479, NUDT16L1, XKR7, ASB3, PACS1, FAM174C, GTSE1, MBNL1, ZCCHC7, SETD1B, RHOB, PNMA2, CDCA3, PIMREG, WRAP53, AK2, HDHD3, CXCR3, TSC1, FBXO11, TTC7A, ANKRD39, GAMT,
RAI14, SLC22A17, CBX7, AVEN, MAPKAP1, KCNE2, SERPINA4, TMA7, SPHK2, OR6B1, HBM, LGALS4, CCDC73, PCGF5, SEL1L3, CYP3A4, FBXL6, MEX3D, PIM1, GRB7, IQCF6, THPO, USB1, FAM124B, SAG,
CIMAP1B, NDUFA7, SH3BP4, H4C2, CEP170, SLC14A2, ATN1, PDIK1L, UBE2G2, ALG5, EEIG1, IL9R, SLC20A1, DPM1, CCDC51, OR1J2, REXO1, UAP1, MATN4, RCOR1, OR9G4, RBM12, PAQR7, KHDRBS1, PIEZO1,
MACROH2A1, DENND1C, ATAD5, ARID1A, H1-1, MTMR7, EIF4E3, DAXX, FGD2, ZNF133, SH2D5, ATP12A, PASK, AGAP1, CDC42BPB, MADCAM1, RNF31, SSH2, PFN3, RER1, CBFB, OR8J1, ZNF7, BEGAIN, PTN,
ZEB2, SUPT20H, ZBTB24, SLC2A5, MYCBPAP, KATNAL2, CRIP1, MTHFD1L, TMEM276, SOX14, CEP43, PER2, NTF4, PRICKLE2, MYL12A, RBM41, AZIN1, ACD, SLC25A51, FMOD, SP2, RNF38, TMEM41B, AP1B1, ZNF618,
SPATA22, SEC22C, CRYGC, OR2T5, HIVEP1, STX3, MMP19, MMP21, ORC2, RAB27B, SOD3, SENP7, TRIM28, STIM2, CHIC2, SUOX, TMEM80, INS, C1QC, PRKCSH, SSR2, CIDEA, KRTAP10-1, DEAF1, CWF19L1,
KPNA2, APC, SUPT3H, CDK5R2, CREB1, CABIN1, MYL2, LTB4R2, DCAF15, LY6G5B, FLCN, PPCS, EHHADH, USP32, SDHA, HPD, KLHL1, SAGE1, GATA5, OMG, RNASEH2A, CDH8, BLOC1S3, MTARC1, SLC9A4,
JAZF1, ZIC5, MIDN, ZNF648, GOLGA7, TEDC1, SERTAD2, WDR4, MBTD1, EFCAB3, HNRNPA2B1, DRAXIN, ZMYND8, RECQL5, KIF19, PRR12, UBE2F, MRGPRG, CDC20B, HNRNPA0, GLO1, DOCK6, TYK2, E2F1, ASIC4,
PRLH, UBFD1, NPAS2, EDF1, PAPLN, TSC2, PCDHA1, CXCR2, PNPLA7, SNCB, PRCC, CEP131, FBXO10, ACTR5, WDR59, SLC7A1, ALG8, FBXO48, HORMAD2, CIRBP, FLI1, TALDO1, FOXK1, KNDC1, TBX19,
LRRC74A, SAP130, REV3L, CTC1, PCYOX1, GADD45GIP1, MEF2C, PDX1, G6PD, ARID3C, AKT2, NMNAT1, OR4C6, FBLIM1, TACSTD2, EPSTI1, COX6A2, CRYBB3, MRAS, SPANXN3, TBL2, COP1, NEUROG3, PTGES2, CCDC137,
POGZ, MRPL11, BNIPL, TEFM, ZSWIM8, CCDC61, CFAP276, DLD, PHF23, UGT1A7, SERP2, HLA-DMA, DYRK2, DOLK, POLR3G, FIS1, FBXL3, TTYH1, UCN, OR1G1, BAZ1B, NLRP10, ELF1, NFRKB, IST1,
TADA3, METTL25, RABL2B, FBP1, STOX1, CHRNG, ELOF1, STAG2, IRS1, ALG3, SLC50A1, CYTL1, MAPK6, METTL5, FOXE1, PVR, TMOD1, GALT, JPH2, PAGR1, MMGT1, FTL, PRODH, KNTC1, SHLD2,
TRIM46, OR10H4, LY6K, LGALS14, SOCS7, ANKRD11, DRAP1, SCLY, GTF2H5, TAF6L, OR4C11, MSL1, PADI2, TADA1, SIRPB2, MRPS2, GLMP, NDRG3, PCSK1N

Link: https://depmap.org/portal/cell_line/ACH-001533
